Organism: Homo sapiens
Source: Harmonizome dataset CTD Gene-Chemical Interactions
Set type: chemical
Association: gene-chemical associations by manual literature curation
Measurement: association by literature curation

Genes (10):
- CYP2C19 (cytochrome P450 family 2 subfamily C member 19)
- CYP2C8 (cytochrome P450 family 2 subfamily C member 8)
- CYP2E1 (cytochrome P450 family 2 subfamily E member 1)
- CYP3A4 (cytochrome P450 family 3 subfamily A member 4)
- FOS (Fos proto-oncogene, AP-1 transcription factor subunit)
- GDNF (glial cell derived neurotrophic factor)
- KCNH2 (potassium voltage-gated channel subfamily H member 2)
- PDYN (prodynorphin)
- SLC18A2 (solute carrier family 18 member A2)
- SLC6A3 (solute carrier family 6 member 3)

Gene set: vanoxerine
An N-alkylpiperazine that consists of piperazine bearing 2-bis(4-fluorophenyl)methoxy]ethyl and 3-phenylpropyl groups at positions 1 and 4 respectively. Potent, competitive inhibitor of dopamine uptake (Ki = 1 nM for inhibition of striatal dopamine uptake). Has > 100-fold lower affinity for the noradrenalin and 5-HT uptake carriers. Also a potent sigma ligand (IC50 = 48 nM). Centrally active following systemic administration. (Chemical Entities of Biological Interest Ontology, CHEBI_64089)
Link: http://ctdbase.org/detail.go?type=chem&acc=C043425
